Organism: Aspergillus nidulans FGSC A4
Source: Gene Ontology annotations
Aspect: biological process
Evidence codes: IBA biological aspect of ancestor; IEA electronic annotation

Genes annotated directly (1):
- ANIA_01963 (uncharacterized protein): involved in, IBA

Genes annotated directly: involved in, IEA (19):
- ANIA_08907 (sterol desaturase family protein)
- ANIA_00913 (CDP-diacylglycerol--inositol 3-phosphatidyltransferase)
- ANIA_06580 (cardiolipin synthase)
- sidD (nonribosomal peptide synthase SidD)
- easB
- ANIA_03273 (uncharacterized protein)
- ANIA_09275 (sterol desaturase family protein)
- easA
- ANIA_03638 (sterol desaturase family protein)
- ANIA_06791 (type I polyketide synthase)
- ANIA_03887 (uncharacterized protein)
- erg9 (bifunctional farnesyl-diphosphate farnesyltransferase/squalene synthase)
- ANIA_00949 (sterol desaturase family protein)
- fma-PKS (polyketide synthase fmaB)
- sur2 (sphingosine hydroxylase)
- ANIA_06973 (sterol desaturase family protein)
- ANIA_02573 (sterol desaturase family protein)
- ANIA_06506 (sterol desaturase family protein)
- ANIA_02830 (sterol desaturase family protein)

Further genes annotated to more specific terms (257):
ANIA_05599, ausH, ANIA_10529, ANIA_04294, ANIA_10797, ANIA_08143, ANIA_10340, ANIA_10005, ANIA_07873, ANIA_04992, erg1, ANIA_00802, ANIA_03252, ANIA_01595, ANIA_10682, ANIA_04071, ANIA_09407, ANIA_05011, ausI, ANIA_07926, ANIA_06880, mdpG, ANIA_02611, ANIA_04332, erg20,
ANIA_09005, ANIA_07233, stt4, erg4A, PIG-S, ANIA_05600, ANIA_00871, ANIA_01614, ANIA_01597, ANIA_05585, ANIA_03276, ANIA_00636, erg12, ausK, lcb2, ANIA_10169, ANIA_08283, ANIA_00981, ANIA_02096, erg6, ANIA_10452, ANIA_06448, ANIA_01901, erg13, choC,
ANIA_06139, ANIA_08910, ANIA_07856, pbn1, ausF, ANIA_09250, ANIA_07204, ANIA_03826, ANIA_02464, ausD, ANIA_02008, ANIA_02720, ANIA_08878, ANIA_04405, ANIA_04243, ANIA_06433, easC, mcr1, ANIA_00156, ANIA_08142, idi1, stcJ, erg4, hmg1, ausR,
ANIA_00523, ANIA_04046, ausN, ANIA_07293, ANIA_07601, AN5861, ANIA_04373, ANIA_02940, ANIA_04135, ANIA_07838, ANIA_06731, ANIA_04235, ANIA_09189, las21, ANIA_09408, ANIA_07880, stcA, tsc10, ANIA_06890, mcd4, ANIA_08249, ANIA_08806, ANIA_09245, ANIA_05414, smp3,
ANIA_01592, ANIA_00716, ANIA_06128, ANIA_02032, ANIA_11065, pldA, wA, ANIA_01886, ANIA_03230, ANIA_04465, ANIA_05273, ANIA_05868, ANIA_07071, ANIA_01357, apdA, erg2, ausC, ANIA_01796, ANIA_01653, ANIA_09254, ANIA_02069, erg5, ANIA_01594, ANIA_03927, ANIA_00918,
ANIA_04186, ANIA_07903, ANIA_08117, ANIA_07314, ANIA_11191, ANIA_02404, ausG, ANIA_01176, ANIA_06810, ANIA_09401, ANIA_01593, ANIA_04549, ausM, ANIA_07989, ANIA_02261, ANIA_10933, gpi14, ausA, ANIA_11234, ANIA_06386, ANIA_00654, ausL, stcK, ANIA_01037, ANIA_07625,
ANIA_06159, ANIA_02333, ANIA_00906, orsA, ANIA_04303, ANIA_00929, pkiB, ANIA_04778, ANIA_07575, choA, ANIA_09314, ANIA_11161, pigc, ANIA_11081, SCS3, ANIA_06534, ANIA_02407, acpA, ANIA_06367, ANIA_05564, ANIA_10611, gpi10, ANIA_10190, ANIA_06435, ANIA_05850,
ANIA_06589, cds1, ANIA_00367, ANIA_08896, aptA, afoE, ANIA_07375, erg10B, micA, ANIA_10157, ANIA_10156, ANIA_10875, ANIA_01968, ausB, ANIA_02586, erg24B, ANIA_03386, ANIA_07855, ANIA_10690, ANIA_03612, ANIA_09131, ANIA_08070, ausX, ANIA_10430, ANIA_01596,
ANIA_07211, ANIA_04709, sdgA, ANIA_10122, PSD2, ANIA_11072, mvd1, ANIA_08288, ANIA_04495, erg8, ANIA_01263, ANIA_08817, ANIA_11000, ausS, ANIA_01950, easD, ausE, ANIA_10308, ANIA_08620, ANIA_03249, ANIA_06126, ANIA_10791, lcbA, ANIA_06450, gwt1,
ANIA_02035, afoG, ANIA_06555, pkiC, ANIA_07650, ANIA_00521, ANIA_10699, ANIA_05373, ANIA_06431, ANIA_07489, ANIA_04991, ANIA_06530, ANIA_02762, ANIA_01822, ANIA_04245, cprA, ANIA_05000, ANIA_04947, ANIA_01598, ANIA_07385, ANIA_02766, ANIA_00315, ANIA_11214, ANIA_06918, ANIA_02436,
ANIA_00049, ANIA_10701, ANIA_00910, ANIA_05379, ANIA_03085, ANIA_05688, ANIA_03177

GO term: lipid biosynthetic process
The chemical reactions and pathways resulting in the formation of lipids, compounds soluble in an organic solvent but not, or sparingly, in an aqueous solvent.
Identifier: GO:0008610
Synonyms: lipid anabolism; lipid biosynthesis; lipid formation; lipid synthesis; lipogenesis
Parent terms: is a lipid metabolic process; is a biosynthetic process
Child terms with annotated genes: fatty acid biosynthetic process (72); steroid biosynthetic process (41); isoprenoid biosynthetic process (47); phospholipid biosynthetic process (96); glycolipid biosynthetic process (35); sphingolipid biosynthetic process (30); glycerolipid biosynthetic process (82); neutral lipid biosynthetic process (5); emericellamide biosynthetic process (6); fatty acid derivative biosynthetic process (4)
